enoxaparin pharmacodynamics pathway
Homo sapiens, Rat Genome Database Pathway Ontology annotations

The pathway of enoxaparin-target interaction and of the biochemical or physiological responses to drug. Enoxaparin is a low molecular weight heparin derivative anticoagulant that binds to and activates the thrombin inhibitor antithrombin III (AT). Genetic variations can cause differences in the response of the organism to the drug.

Identifier: PW:0002332
Parent terms: is a enoxaparin drug pathway
Evidence codes: EXP inferred from experiment

Genes annotated directly: EXP from SMPDB (21):
- COL1A1 (collagen type I alpha 1 chain)
- F10 (coagulation factor X)
- F11 (coagulation factor XI)
- F12 (coagulation factor XII)
- F13A1 (coagulation factor XIII A chain)
- F13B (coagulation factor XIII B chain)
- F2 (coagulation factor II, thrombin)
- F3 (coagulation factor III, tissue factor)
- F5 (coagulation factor V)
- F7 (coagulation factor VII)
- F8 (coagulation factor VIII)
- F9 (coagulation factor IX)
- FGA (fibrinogen alpha chain)
- FGB (fibrinogen beta chain)
- FGG (fibrinogen gamma chain)
- GGCX (gamma-glutamyl carboxylase)
- KLKB1 (kallikrein B1)
- PLAT (plasminogen activator, tissue type)
- PLG (plasminogen)
- SERPINC1 (serpin family C member 1)
- VKORC1 (vitamin K epoxide reductase complex subunit 1)
